# Zfp951

Organism: Mus musculus
Source: miEAA, miRTarBase mature

microRNAs (6):
mmu-miR-216b-5p, mmu-miR-3098-3p, mmu-miR-329-3p, mmu-miR-362-3p, mmu-miR-466i-3p, mmu-miR-683
